Organism: Mus musculus
Source: DoRothEA, low-confidence levels D and E
Confidence scale: A (highest, curated) to E (lowest, predicted from motifs or co-expression)

Confidence E, positive mode of regulation (271):
Aars1, Aars2, Adck2, Adprs, AI837181, Airim, Alg12, Alg3, Alg8, Alkbh4, Ambra1, Ankrd52, Ap3d1, Apba3, Armc7, Atp13a1, B3gat3, Banp, Bcorl1, Bloc1s3, Borcs5, Brd2, Brf2, Brpf1, Bud13,
C2cd2l, Cad, Carm1, Ccdc137, Ccdc71, Ccdc97, Cdca4, Chtf8, Chtop, Cnot3, Copg1, Copz1, Cplane2, Crkl, Cse1l, Ctcf, Daxx, Dcaf4, Dcaf7, Dclre1b, Dcps, Ddx31, Ddx49, Dffa, Dhx16,
Dhx30, Dhx34, Dnajc17, Dolpp1, Dpp9, Drg2, Dusp7, Ears2, Ehmt2, Eif2b2, Elavl1, Eps15l1, Exosc1, Exosc3, Eya3, Fam193a, Fam222b, Fance, Farsa, Fbxl14, Fbxo46, Flad1, Flii, Focad, Ftsj1,
Ganab, Gcn1, Gemin6, Gorasp2, Gosr2, Gpkow, Gtf2f1, Hinfp, Hnrnpm, Homez, Htra2, Incenp, Ints5, Irf2, Isg20l2, Khsrp, Klhl9, Kri1, Lars2, Lman2l, Lsm14b, Lsm2, Lsm6, Lysmd1, Maz,
Med17, Med20, Med22, Med9, Men1, Mettl13, Mfap1a, Mfap1b, Mogs, Morc2a, Morc2b, Mpi, Mrm1, Mrpl17, Mrpl18, Mrps26, Mrps5, Msh6, Msl2, Mtg2, Mtrex, Nars2, Nelfa, Nfkb1, Nfrkb,
Nle1, Nme6, Nmt1, Nob1, Nr2c2ap, Nudcd3, Nup62, Orc5, Pak4, Pank4, Pars2, Pcgf1, Pdcl, Pdia4, Pdrg1, Pex12, Pex26, Pfdn6, Phb1, Pias4, Plod3, Poldip3, Polg, Polh, Polr3a,
Polr3d, Ppp6r1, Preb, Prickle3, Prkcsh, Prpf19, Prr12, Prr3, Psmd3, Ptpn23, Pycr2, Pygo2, Raver1, Rbbp5, Rexo4, Ric8a, Riox1, Rnf113a1, Rnf113a2, Rnf185, Rnf214, Rnf220, Rnf34, Rnf40, Rpap1,
Rpp38, Rrp8, Safb, Sart1, Sart3, Scaf1, Sf3a1, Sf3b3, Sigmar1, Slc38a12, Slc7a6os, Snapc2, Snrpd3, Spout1, Spryd3, Stx5a, Surf6, Tab1, Taf4, Taf5, Taf6, Tango6, Tbc1d10b, Tbc1d9b, Tbl2,
Tcf3, Tcof1, Tctn3, Terf2, Tfap4, Timm22, Timm29, Tm9sf4, Tmem109, Tmem216, Tmem250, Tnpo3, Tollip, Tomm22, Top3a, Tpra1, Traf2, Trim32, Trim35, Trim65, Trim68, Trrap, Ttc4, Ttc9c, Tti1,
Tti2, Ube2i, Ube2o, Ube2z, Ubqln4, Upf1, Utp6, Vps37c, Vps72, Wdcp, Wdr25, Wdr5, Wdr5b, Wdr89, Wrap53, Wrap73, Xylb, Yeats2, Zbtb3, Zbtb45, Zbtb7a, Zc3h10, Zdhhc16, Zfp142, Zfp213,
Zfp282, Zfp319, Zfp324, Zfp346, Zfp384, Zfp398, Zfp408, Zfp574, Zfp592, Zfp623, Zfp64, Zfp646, Zfp661, Zfp668, Zfp691, Zfp764, Zfp764l1, Zfp786, Zscan20, Zscan22, Zw10

Transcription factor: Zfp526 (zinc finger protein 526)
